# ZNF446 (zinc finger protein 446)

Organism: Homo sapiens
Source: ChEA3 tissue library, skin
Content: genes co-expressed with the factor in samples of this tissue

Co-expressed genes (300):
ZNF335, NDUFB4P8, RP11-629O1.4, RP1-196A12.1, ABC8-43014700C16.1, CTC-471F3.5, IL17C, NIFKP9, CTC-412M14.5, AC074338.4, FAM204BP, RP11-420K14.6, ZNF322P1, MT1DP, BRI3BPP1, DDX41, ZNF407, RP11-252I14.2, RP11-616K22.1, CNNM1, GTF2IP23, GLI4, ZBTB48, MZF1, HMGB1P24,
HELQ, TEX21P, DELE1, MED13P1, PHB2, CDK15, E4F1, POLL, PPP1R16A, ATP13A1, ZNF324, RP11-262H14.5, GFM1, ZFTRAF1, NECAB3, RP11-401L13.4, RP11-248C1.4, MSTO1, CARS2, RP11-525G12.1, ZNF34, MATCAP1, GGT7, LINC01556, INO80E,
SH2B1, NR1H2, RP11-299H22.3, RPL5P4, IDUA, SMG5, AL356585.1, AL356585.2, PES1P1, AC073091.2, ALK, USP21, OR7E35P, RP11-689J19.1, SUCLA2P2, SRSF1P1, PCDHA8, MYH4, RP11-335E8.1, TAF1A, RP11-601H16.1, MYH13, OR51I1, PMPCAP1, TMEM129,
NBPF5P, RHOT2, PCDHA3, RPP40P1, CTD-2269E23.3, OR51B8P, AKT1S1, GS1-600G8.4, OR10D3, ATXN3L, C19orf47, OR52D1, RP11-467M13.3, OR51B3P, EIF3FP1, DNM1, WWP2, MED15P1, OR8G2P, MELTF, FASTK, OR51B2, OR51M1, OR8D1, DHX34,
RP11-42L13.3, NUTM2A, DUXAP9, OR8D2, FAM238A, PCDHA7, OR51Q1, MIGA2, RXRB, ARFGAP1, OR51B6, RP11-419C19.3, MED15P7, RP11-536C10.10, PLXNB3, TNPO2, RP11-401G5.1, TTC21A, AKAP8P1, BAGE2, MAN2C1, CTD-2269E23.2, RP11-419C19.1, OR8G1, LA16C-3G11.7,
TMPRSS5, NFYAP1, AC104389.31, OR51I2, SYTL5, PPP1R2P10, MYH1, AC009310.1, RP11-702C7.1, OR8X1P, OR8B8, SP140L, NUDT8, LZTS2, HGF, AC000374.1, PHF2P2, RP11-697E23.1, INTS1, CCAR2, CAMTA2, RPL32P14, INTS11, POTEG, HM13,
RTN2, WI2-88277B6.1, PIDD1, FAM186B, OR8B4, OR8B2, USP19, SPATA31C2, RP11-275A14.1, GOLGA2P11, OR8C1P, TEX261, ZNF653, TPTE, RPL36AP13, OR8G3, OR8B10P, RP11-404P21.9, SLC26A1, WDR27, OR51J1, OR51A10P, GTF2IP13, WDR6, INTS3,
KAT2A, SALL4P1, RP11-1415C14.3, SLC35H1, POTEE, RP13-492C18.2, TEPSIN, RNF123, PCDHA2, CCNL2, FOXR2, AZIN2, TBX10, TUFMP1, NTN3, RFNG, PRELID1P4, MUS81, POTEI, OR8B6P, FAM229A, TUBGCP2, TAF6L, TMEM161A, VAC14,
ZBTB45, CCDC144NL, HGS, HMGXB3, SLC26A2, STARD3, GRAMD4P2, OGFR, TMEM115, VPS4A, TAB1, SPATA25, AC007394.3, PKD1P6, MAPK7, SOX5, EPN1, RPS3AP2, IRF2BP1, EYA4, PDF, PIGQ, PLK5, OR7E38P, HSF1,
OR6L2P, MGAT4B, COQ8B, HDAC10, SLC5A3, RNF25, CRTC2, NPHP4, NF1P8, MEPCE, RP11-345K9.3, MAMDC4, NOP9, AKT2, MAP2K2, ASCL5, JMJD4, OGFOD2, CHMP6, NDOR1, DMRTA1, CRTC1, ARMC5, CIC, UNC119B,
HOXB4, MOCOS, MRM1, ANAPC2, ZNF865, CHPF2, SLC6A10P, WASH2P, WASH7P, OR8A2P, MBD3, NPAS2, TP53I13, ZC3H3, PCED1A, SLC35E2B, AL589743.1, HOXB6, HERC2P2, EML3, FKBP8, NF1P6, GFER, RP13-146A14.1, CUEDC1,
TSSK6, CYCSP6, LTBP3, HSD17B1P1, ABHD8, RP11-369K16.1, RP11-536C10.26, BRF1, RP11-357G3.1, NAXD, RAC1P9, ZNF205, AC136616.1, ZNF783, ANKRD30A, GPR137, NSUN5P1, TRMT2A, OR8B1P, COL19A1, ZNF512B, AC104057.1, E2F4, MAP3K10, ZNF646
